GO term: presynaptic membrane assembly
Species: Xenopus tropicalis
Database: Gene Ontology annotations
Description: The aggregation, arrangement and bonding together of a set of components to form a presynaptic membrane, including any proteins associated with the membrane, but excluding other cellular components. A presynaptic membrane is a specialized area of membrane of the axon terminal that faces the plasma membrane of the neuron or muscle fiber with which the axon terminal establishes a synaptic junction.
Identifier: GO:0097105
Synonyms: pre-synaptic membrane assembly
Parent terms: is a membrane assembly; is a presynaptic membrane organization; part of presynapse assembly
Aspect: biological process
Evidence codes: IBA biological aspect of ancestor

Genes annotated directly (1):
- nlgn3 (neuroligin 3): involved in, IBA
